RP11-574K11.16
Homo sapiens, miEAA, NPInter mature

microRNAs (23):
hsa-miR-4440 hsa-miR-3922-3p hsa-miR-548ai hsa-miR-1265 hsa-miR-3190-3p hsa-miR-3187-5p hsa-miR-5189-5p hsa-miR-544b hsa-miR-570-5p hsa-miR-4743-3p hsa-miR-3614-3p hsa-miR-3155b hsa-miR-491-3p hsa-miR-324-3p hsa-miR-4766-3p hsa-miR-1226-3p hsa-miR-3155a hsa-miR-4763-3p hsa-miR-762 hsa-miR-1207-5p hsa-miR-1205 hsa-miR-302c-3p hsa-miR-6722-3p
